Factor: UBE2I (ubiquitin conjugating enzyme E2 I)
Species: Homo sapiens
Database: GTRD 20.06
Method: at least one ChIP-seq meta-cluster of the factor in the promoter, -1000 to +100 bp from the transcription start site

Bound genes (104):
BDNF, MRPL19, ENSG00000277513, BRWD1, ENSG00000234816, EIF2D, MTF2, DUSP11, FLOT1, ZNF213-AS1, TSLIG3B, SLC9A1, ENSG00000280132, RNU6-921P, STX16, QRICH1, NDUFAF4, USP35, AC005618.3, QARS1, TGFB1I1, RPP14, RPS26P59, ZFP36, ARFGAP3,
ENSG00000229786, SNRPB, STX16-NPEPL1, SDE2, DHX8, PML, METTL15, KLC2, NUF2, R3HCC1, LOC127814295, PHAX, ENSG00000244879, GNAS, ENSG00000255568, PTPN2, ANXA2R-AS1, Y_RNA, RPL38, PRPF18, ZKSCAN8P2, KCTD9, CCDC77, AC118553.1, TMEM234,
RNVU1-6, ENSG00000279602, GOSR1, VSTM2L, ENSG00000272273, RGS5, AL137224.1, AL360012.1, GABPB1, NUDT9, SHFL, ENSG00000233396, ZNF165, KCTD21, RPL24, PLXDC1, CCNJ, ENTPD1-AS1, KDM5A, HTD2, RNU11, VIM, HRAS, ARID1A, DNAJB1,
NDUFB7, RBM45, RPLP1, RPL26L1-AS1, PCBP2, LINC00114, TTC5, SLC35A3, NUTF2P4, BCL6, H2BC3, LNX1, ENSG00000269968, SYNCRIP, LOC102723834, NME1, ANKRD33B, GTF3C3, NME1-NME2, STOML1, CDCA2, ABCD3, AC084082.1, ERRFI1, RPL26L1,
SYT7, PDZD9, GPR180, COL6A1
